Organism: Homo sapiens
Source: ChEA3 tissue library, heart
Content: genes co-expressed with the factor in samples of this tissue

Co-expressed genes (300):
OR7D2 RP11-44D5.1 MRPS17P1 TERB1 RPS6P20 HMGB1P39 SLC52A1 BNIP3P37 CA5A GPR82 YWHAQP5 C15orf40 AL353898.1 AC016712.1 RP11-58E21.1 IGHVII-20-3 AL365202.1 CH17-60O17.11 IGHVII-44-2D SAG GTF2IP11 IDO2 RP11-2I17.1 AC069542.1 ELOCP33
AC004953.1 AC131263.1 NPFFR1 AC005086.2 BCL2L14 RP5-1198O20.5 HAP1 DYDC1 AP006285.1 AP006285.2 RP11-809N15.3 RP11-346I3.2 IGHVII-28-2 IL12RB1 AL049794.1 AC073657.1 AL132640.1 BNIP3P28 AC010287.1 UNGP1 SPATA31G1 IZUMO2 NECTIN4-AS1 CTC-539A10.7 AC073333.1
CTB-134H23.3 RP11-339B9.1 TMEM213 ATP1A4 PSMD10P2 AC004824.1 AC004824.2 RP11-1348G14.1 AC007347.1 AL645728.1 CD22 MOGAT3 VENTXP4 CFAP97D1 KIR3DX1 CSF2RA ST18 AC107081.1 AL691477.1 RP11-124D2.7 KIF6 SPIB AC009060.1 TMEM105 ZNF396
IGHVII-23-1 RBM22P2 OLA1P2 VWA5B1 CYP2B7P PCDHGB8P RP11-382D8.5 RP11-624J6.2 SFI1 CFAP107 CYP3A43 CSTL1 CTRC AL354828.2 PBOV1 KRTAP9-6 GUSBP5 MFSD1P1 RP11-169L17.3 PCDHGA8 CH17-472G23.4 AC090154.1 FCRL2 FTLP6 HIVEP2
AC111200.2 RP11-44F14.1 CIBAR1P2 PCDHGA9 CXCR6 ADGRD2 RP11-648O15.1 CYP4F8 CTB-159G17.3 AC093826.1 IRGM HINFP RP13-198D9.4 RP11-687F6.4 CCL22 AC092933.4 CDH18 RPL18AP3 MEFV HNRNPA1P54 CTD-2540L5.9 CLNK GLIPR1L2 PCDHGA6 AC073065.3
TBC1D8B RHBG ZNF674 TMEM145 CTD-2651B20.5 AP005901.1 RP4-701O16.5 RP11-454F8.2 ANKRD62 ACP7 HDAC4 CD6 PCDHGA5 AC074019.2 FCAR ZNF26 FAM221A SLC19A4P GS1-115G20.2 RPL7P41 ZBTB25 OPRD1 PCDHGB2 CRX AIPL1
ZBTB8B AC017081.1 AC017081.3 FBXL18 AC008759.1 CTD-2547L16.3 SYCP1 GK5 RPL29P25 ITGAD PCDHGB3 CCDC57 PDE6A SIDT1 TBC1D27P C1orf141 SIGLEC15 BMP2KL ZNF554 PGPEP1 PCDHGB1 FUT2 DDX3P1 TMEM212 RP11-294O2.1
CREG2 AL023875.1 LMNTD1 CTCFL SLC25A21 AC005086.1 RP11-730A19.5 IAPP SDHAP2 PCDHGB9P KLRD1 RP11-536C10.3 RPL21P122 IGHVII-30-43 CTB-159G17.4 RP11-77H9.1 HERC2P5 TRMT10B HERC2P8 KCNG4 FFAR1 DOCK8-AS1 TMEM14EP AC073072.1 AC002366.3
AC105339.1 MGC2752 ZNF527 ZNF483 USF3 RP11-420A21.1 ATP8A2P2 C6orf163 ARL17B HELB MPV17L ASB3 MAGEB10 MKRN5P GYG2P1 GP2 CDHR4 RP11-333E13.4 TYRO3P TRIM72 CIMIP5 TMEM192 TCEANC2 RP11-829H16.5 PNLIPP1
RPS20P22 SMG1P3 DMBT1L1 CCL5 AC012454.4 CFAP54 LRRC57 C20orf144 TOR3A MLANA KIAA0586 ZNF788P GINS3 SLC47A2 CYB5R5 ZBTB16 RREB1 SNRPGP4 IARS2P1 TRAPPC2 MAP4K1 RP11-192H23.4 PPP5D1P ZNF793 ZNF430
RP11-1070B7.3 LINC02898 AC136289.1 SNX18P1Y C8orf34 DNHD1 UBAP1L NSG1 AGO3 C2orf81 TSPYL6 MEIOC NCMAP RP11-1070B7.1 RP13-36G14.3 SLC60A2 AKR7L INTS10 SPATA31A7 MTO1 LDHBP1 CCNL2P1 PCDHGA7 CTC-543D15.1 MESTP1
AC008914.1 XKR9 AF111168.1 AGMAT HYAL4 HRH4 ZNF774 METTL2B RP11-153I24.5 FLJ42102 AKR1B15 RP11-823P9.3 REV3L RP11-767N6.2 RP5-859M6.1 RPL29P14 AC073551.1 MTRNR2L10 RP11-531F16.3 FAM227A TPST2P1 USP8 TNRC6B TMEM154 ZNF562

Transcription factor: NOTO (notochord homeobox)
